Phosphatidylethanolamine
Homo sapiens, Enrichr library Metabolomics Workbench Metabolites 2022

Set type: enzymes and proteins linked to a metabolite
Resource: https://www.metabolomicsworkbench.org/

Genes (32):
PISD, PLB1, PLD1, PLA2G4B, PLD2, PIGG, PEMT, PLA2G10, PLA2G4D, PLD4, PLA2G4C, PLA2G6, PLA2G2A, PLA2G2D, PIGO, PLA2G2E, PLA2G3, PLA2G2F, PLA2G1B, PLA2G4E, MBOAT1, PLA2G4F, PLA2G4A, PTDSS2, PIGF,
LPCAT4, LPCAT3, PLD3, PIGN, MBOAT2, JMJD7-PLA2G4B, PLA2G5
